Organism: Homo sapiens
Source: Harmonizome dataset GWASdb SNP-Phenotype Associations
Set type: phenotype
Association: gene-phenotype associations by manual GWAS curation
Measurement: genetic association by data aggregation from genome-wide association and other genetic association studies

Genes (175):
TRIM65, TRIM47, WBP2, PDCD11, FBF1, MRPL38, NT5C2, PMF1, UNC13D, COL25A1, MTHFD1, PTGDR, ACOX1, AMZ2P1, CALHM1, PRDM16, TRPM1, PPP1R36, CNNM2, CHL1, SETBP1, LEPROTL1, FOXP2, XPNPEP1, CNTNAP2,
PITRM1, IGSF21, KIRREL3, LOC285692, DHX57, GEMIN6, MAP3K1, APBB2, SLC25A44, GNG12, ICA1L, GNA13, KCNK2, NCOA2, GMDS, PPM1H, CALCRL, FHOD3, PTPRZ1, PCGF6, MYO6, PRKAB1, COLGALT2, SH3PXD2A, SRSF7,
LRRTM4, CARF, AK9, EFEMP1, GALM, WASF3, RHBDD1, ZFHX3, FMNL2, ARL6IP6, PAPPA2, SLC5A4, PHF20L1, CDKAL1, SPSB4, ABHD2, UBE2Z, ALDH2, PTPRD, TG, NUDT14, NAA40, EEF1DP3, CIMAP2, A2ML1,
PDGFRL, ATP8B1, LRCH1, CELA2A, TRAPPC11, AFG2A, DLG2, RYR2, CDH13, KCNMA1, NCAM1, TMEM181, TMPRSS15, HCN4, DOCK4, UGGT2, TMEFF2, PTPRT, ADCY8, FNDC3B, LUZP2, TNR, TMEM71, ARNT2, UMODL1,
CCDC3, SLC18A1, PRMT8, TPTE2P1, ADAM17, PUM3, ZNF366, SGK1, SLC5A9, BTLA, NIN, ANO3, LINC00474, NLRP9, RGS13, AKT3, PLPP4, PPT2, DGCR2, PZP, MCC, HHAT, ANO6, GAD2, OTOG,
GLIS1, BCL2L2, CSMD3, UBA2, SULF1, RBM20, BCAN, MAP4K3, GRID1, ARHGAP44, HEPACAM2, SEMA5A, UBA6, TBC1D8, GRM7, ST6GALNAC3, STK32B, IRF8, THRB, TMEM165, PIGR, MBL2, PRR5L, SOX5, CHSY3,
FAM241B, ROBO1, PLA2G4C, ST6GAL2, PKNOX1, VPS50, SLC25A37, JAKMIP2, HUNK, SEMA3D, CASC15, SPEG, CETP, ARHGAP6, DRD2, ARHGAP24, ADGRB3, BFSP1, CELSR1, SUPT3H, LLGL2, PIEZO1, KCNK17, SPTB, KCNIP4

Gene list: cerebral ischemia
Link: http://jjwanglab.org/gwasdb/gwasdb2/gwasdb2/go_trait/HP:0002637
